Transcription factor: REPIN1 (replication initiator 1)
Species: Homo sapiens
Database: ChEA3 tissue library, urinary
Content: genes co-expressed with the factor in samples of this tissue

Co-expressed genes (300):
IRF2BP1, POLRMT, ABHD17A, TMEM129, PEX10, MEPCE, MAF1, ZNF837, TMUB1, TAF6L, ZNF579, ZNF787, TAB1, CCDC106, TUT1, MED16, CPTP, CAMSAP3, PIK3R2, ATG4D, BAG6, PAK4, ZNF775, NELFB, ALG12,
TPRN, KIAA2013, BTBD2, DDX54, SLC4A2, NR2F6, ASPNAT, WIZ, ZNF503, FKBP8, MYPOP, ZNF865, RAVER1, NRTN, FBRSL1, MEGF8, FUZ, VPS37C, BSG, ZNF358, SCAF1, REXO1, LONP1, ZNF784, C8orf82,
SGTA, ADAT3, FASTK, MLLT1, POLR2E, ABHD8, CDIPT, ZNF777, CHERP, SLC33A2, PPP1R26, STRN4, INTS1, ARHGAP39, TSC22D4, MAP1S, RNF187, ZER1, MLST8, OTUD5, ARHGDIA, CYC1, ZNF768, ZC3H3, DGCR2,
TBL3, FAM234A, ADRA2C, LRRC47, SDF4, UPF1, GNA11, ZNF282, CNNM3, SLC35A4, DOHH, CASKIN2, CSNK1G2, ENKD1, SLC25A23, RBM42, MBD3, TAF6, KRABD3, PIGQ, GSK3A, FRAT1, FAM222A, HIRA, FAAP100,
POMGNT2, SHARPIN, CALM3, GPS1, MEN1, SART1, SBF1, HSPBP1, GET4, MAP2K2, CLUH, PTGES2, BRAT1, MLF2, KHSRP, PIM3, HSF1, ADCK2, ZNF580, PRR14, CPLANE2, SPATA2L, GPR137, ZNF316, TMEM201,
PGAP6, ZDHHC8, PRKCSH, SOWAHA, TMEM94, NDOR1, ULK3, ZBTB22, AP3D1, SCRIB, MAP3K10, KLHDC3, POLDIP3, AC018755.16, RAB40C, PPP6R1, TP53I13, CTBP1, U2AF2, RFNG, CHLSN, DNAAF5, INO80E, CLCN7, STK11,
DVL1, PDF, PANK4, GAA, MIF, TRIM28, CTU1, ECI1, AKT1S1, FBRS, RUSF1, FIZ1, TUSC1, SELENOO, ATP13A2, INTS5, ENDOG, PRDX2, MCAT, NRGN, MED25, ABCD1, RNF208, BAP1, OGFR,
SLC2A4RG, CCDC22, THAP4, XAB2, RING1, ELK1, GTPBP6, TUFM, SLC25A6, NAPA, TBC1D9B, DYNC2I2, NADK, TMEM115, TOR2A, KLC2, SETD1A, EVI5L, ANTKMT, TIGD5, RBM10, USF2, NFKBIL1, CCDC97, AGPAT1,
SYNGR1, LMF2, EGLN2, RXRB, IP6K1, SIRT6, TMEM161A, SUPT5H, WRNIP1, ZNF696, NLRX1, PDXP, CUEDC1, MTCH1, FZR1, BORCS8-MEF2B, BTBD6, TSEN54, SSNA1, SOX12, RNF40, CDC34, TSR3, TRABD, INTS15,
TELO2, PPP1R16A, ARAF, FBXW5, PIAS4, ATXN7L3, H1-10, WDR18, PRR12, SLC25A1, NCKIPSD, PRRC2A, VEGFB, ZNF668, UCK1, SPHK2, MRPL41, OBSL1, DHX34, ATP6V0E2, TMEM250, ZNF687, GPAA1, EEFSEC, PEX5,
ABCB8, PKN1, CIC, TMEM198, AGPAT2, ZNF512B, EDC4, CCAR2, SCYL1, SZRD1, DUS1L, PREB, SLC25A39, MRPL4, EMD, FBXL19, LRWD1, ECSIT, FOXC1, DHX16, DUS3L, DHX30, GNB2, COASY, CMC4,
HDHD5, SNAP47, SLC27A4, MCRS1, LEMD2, UBXN6, B4GAT1, MUL1, RNF126, HACL2, LRP3, TAF1C, GMEB2, GRINA, WBP2, ZNF213, ATP13A1, B3GALT6, INPPL1, SHKBP1, PCSK4, RCC1L, PEX14, ISYNA1, ABCA2
